Organism: Homo sapiens
Source: Enrichr library Rare Diseases AutoRIF Gene Lists
Set type: genes associated with a disease
Resource: https://amp.pharm.mssm.edu/geneshot/

Genes (102):
ABO, AGA, APC, ASL, ATRX, BAD, BAX, BCL2, BRAF, C6, CA2, CASP3, CASP8, CD34, CD4, CD44, CD68, CD99, CDK4, CDKN1A, CDKN2A, CDKN2B, CDKN2C, CHI3L1, CIC,
CNP, COIL, DMBT1, EFS, EGF, EGFR, ERBB2, ERCC2, FAS, FGF2, FGFR1, FGFR3, FOS, FUBP1, GAL, GAN, GFAP, GIP, GSTP1, GSTT1, H3-3A, HIF1A, HP, IDE, IDH1,
IDH2, IGFBP2, INA, KIAA1549, KIT, KY, MAP2, MBP, MDM2, MGMT, MIB1, MKI67, MLH1, MMUT, MOS, MSH2, MSH6, MTOR, MVD, MYC, NES, NF1, NKX2-2, NOTCH1, NOTCH2,
NSF, OLIG1, OLIG2, PCNA, PDGFB, PDGFRA, PDGFRB, PMS2, POLE, POMC, PTEN, PTGS2, PTPRZ1, RB1, REN, RHO, SOX10, SOX2, SP1, SRC, TERT, TF, TNF, TOP2A, TP53,
TTR, VIP

Gene list: Oligoastrocytoma
